Organism: Homo sapiens
Source: MSigDB 2026.2.Hs, GO biological process

Members (25):
- CLASP2 (cytoplasmic linker associated protein 2)
- PPP1R9B (protein phosphatase 1 regulatory subunit 9B)
- CDC23 (cell division cycle 23)
- PPP2R2D (protein phosphatase 2 regulatory subunit Bdelta)
- ANLN (anillin, actin binding protein)
- CDC14C (cell division cycle 14C)
- UBE2S (ubiquitin conjugating enzyme E2 S)
- SPAST (spastin)
- CDC14A (cell division cycle 14A)
- CTDP1 (CTD phosphatase 1)
- RGCC (regulator of cell cycle)
- BIRC5 (baculoviral IAP repeat containing 5)
- CLASP1 (cytoplasmic linker associated protein 1)
- UBE2C (ubiquitin conjugating enzyme E2 C)
- SIRT2 (sirtuin 2)
- CHMP2A (charged multivesicular body protein 2A)
- TGFB1 (transforming growth factor beta 1)
- EPS8 (EGFR pathway substrate 8, signaling adaptor)
- CHMP7 (charged multivesicular body protein 7)
- CDC14B (cell division cycle 14B)
- KNTC1 (kinetochore associated 1)
- ZW10 (zw10 kinetochore protein)
- NPM2 (nucleophosmin/nucleoplasmin 2)
- CHMP4B (charged multivesicular body protein 4B)
- MAD2L1BP (MAD2L1 binding protein)

Gene set: GOBP_EXIT_FROM_MITOSIS
exit from mitosis
Exact source: GO:0010458
